Organism: Mus musculus
Source: TISSUES (Jensen lab), knowledge channel; confidence from 1 to 5
Aspect: BrendaTissueOBO

Genes annotated directly: confidence 4, UniProtKB-RC (38):
Leo1 Ppp2r3d Sinhcaf Hirip3 Hmga1 Pdap1 Akap12 Eif5b Cpsf2 Rad21 Smarcad1 Utp18 Nucleolin Hmga1b Hdgfl2 Rtf1 Ftsj3 Atp10a Ppp1r2 Canx Cln3 Gtf2f1 Ddx42 Mcm2 Eif3c
Hsp90ab1 Krt18 Fam169a Eef1d Gtf2h1 Nostrin Serpinh1 Grhl2 Hdgf Tmem165 Atp8a1 Eif3b Dnajc2

Term: teratocarcinoma cell
A malignant tumor cell of the testis composed of teratoma and embryonal carcinoma.
Identifier: BTO:0000223
Parent terms: is a testicular cancer cell
